cysteine-type carboxypeptidase activity
Escherichia coli K-12, Gene Ontology annotations

Catalysis of the hydrolysis of a single C-terminal amino acid residue from a polypeptide chain by a mechanism in which the sulfhydryl group of a cysteine residue at the active center acts as a nucleophile.

Identifier: GO:0016807
Parent terms: is a carboxypeptidase activity; is a cysteine-type exopeptidase activity
Aspect: molecular function
Evidence codes: ISM sequence model

Genes annotated directly (1):
- ldtD (L,D-transpeptidase LdtD): enables, ISM PMID:23832002
